USNIC ACID
Homo sapiens, Probes & Drugs

Targets (4):
- ALDH1A1 (aldehyde dehydrogenase 1 family member A1): biochemical pActivity 4.7
- MEN1 (menin 1): biochemical pActivity 4.53
- CYP3A4 (cytochrome P450 family 3 subfamily A member 4): biochemical pActivity 6.8
- KMT2A (lysine methyltransferase 2A): biochemical pActivity 4.53
